GO term: 3-hydroxybutyrate dehydrogenase activity
Species: Rattus norvegicus
Database: Gene Ontology annotations
Description: Catalysis of the reaction: (R)-3-hydroxybutanoate + NAD+ = acetoacetate + H+ + NADH.
Identifier: GO:0003858
Parent terms: is a oxidoreductase activity, acting on the CH-OH group of donors, NAD or NADP as acceptor
Aspect: molecular function
Evidence codes: IBA biological aspect of ancestor; IDA direct assay; IEA electronic annotation; ISO sequence orthology; ISS sequence or structural similarity; TAS traceable author statement

Genes annotated directly (2):
- Bdh1 (3-hydroxybutyrate dehydrogenase 1): enables, TAS PMID:1567834; IDA PMID:3355176; IEA; IBA; 1 more
- Bdh2 (3-hydroxybutyrate dehydrogenase 2): enables, IEA; ISS; IBA; ISO
